# lung squamous cell carcinoma

Organism: Danio rerio
Source: Alliance of Genome Resources disease annotations
Evidence codes: IEA electronic annotation

A non-small cell lung carcinoma that has material basis in the squamous cell.

Associated genes (67):
- arpc5a (actin related protein 2/3 complex, subunit 5A): marker via orthology, IEA based on ARPC5 (Hsa)
- arpc5b (actin related protein 2/3 complex, subunit 5B): marker via orthology, IEA based on ARPC5 (Hsa)
- atm (ATM serine/threonine kinase): implicated via orthology, IEA based on ATM (Hsa)
- atrx (ATRX chromatin remodeler): marker via orthology, IEA based on ATRX (Hsa)
- bsg (basigin): marker via orthology, IEA based on BSG (Hsa)
- cblb (Cbl proto-oncogene B, E3 ubiquitin protein ligase): marker via orthology, IEA based on CBLB (Hsa)
- ccnd1 (cyclin D1): marker via orthology, IEA based on CCND1 (Hsa)
- ccnd2a (cyclin D2, a): implicated via orthology, IEA based on CCND2 (Hsa)
- ccnd2b (cyclin D2, b): implicated via orthology, IEA based on CCND2 (Hsa)
- cdk4 (cyclin dependent kinase 4): marker via orthology, IEA based on CDK4 (Hsa)
- chrna5 (cholinergic receptor, nicotinic, alpha 5): implicated via orthology, IEA based on CHRNA5 (Hsa) | marker via orthology, IEA based on CHRNA5 (Hsa)
- chrnb4 (cholinergic receptor nicotinic beta 4 subunit): marker via orthology, IEA based on CHRNB4 (Hsa) | implicated via orthology, IEA based on CHRNB4 (Hsa)
- chrnb5a (cholinergic receptor, nicotinic, beta 5a): marker via orthology, IEA based on CHRNB4 (Hsa) | implicated via orthology, IEA based on CHRNB4 (Hsa)
- clptm1l (CLPTM1 like): marker via orthology, IEA based on CLPTM1L (Hsa) | implicated via orthology, IEA based on CLPTM1L (Hsa)
- csf1ra (colony stimulating factor 1 receptor, a): marker via orthology, IEA based on CSF1R (Hsa)
- csf1rb (colony stimulating factor 1 receptor, b): marker via orthology, IEA based on CSF1R (Hsa)
- ctnnb1 (catenin beta 1): marker via orthology, IEA based on CTNNB1 (Hsa)
- ctnnb2 (catenin, beta 2): marker via orthology, IEA based on CTNNB1 (Hsa)
- cycsa (cytochrome c, somatic a): marker via orthology, IEA based on CYCS (Hsa)
- cycsb (cytochrome c, somatic b): marker via orthology, IEA based on CYCS (Hsa)
- cyp1b1 (cytochrome P450 family 1 subfamily B member 1): implicated via orthology, IEA based on CYP1B1 (Hsa)
- ddr2a (discoidin domain receptor tyrosine kinase 2a): marker via orthology, IEA based on DDR2 (Hsa)
- ddr2b (discoidin domain receptor tyrosine kinase 2b): marker via orthology, IEA based on DDR2 (Hsa)
- dpp4 (dipeptidyl peptidase 4): marker via orthology, IEA based on FAP (Hsa)
- dusp6 (dual specificity phosphatase 6): implicated via orthology, IEA based on DUSP6 (Hsa)
- e2f1 (E2F transcription factor 1): implicated via orthology, IEA based on E2F1 (Hsa)
- e2f3 (E2F transcription factor 3): marker via orthology, IEA based on E2F3 (Hsa)
- ehf (ets homologous factor): marker via orthology, IEA based on EHF (Hsa)
- emx2 (empty spiracles homeobox 2): marker via orthology, IEA based on EMX2 (Hsa)
- ercc6 (ERCC excision repair 6, chromatin remodeling factor): marker via orthology, IEA based on ERCC6 (Hsa)
- fap (fibroblast activation protein, alpha): marker via orthology, IEA based on FAP (Hsa)
- fgf9 (fibroblast growth factor 9): marker via orthology, IEA based on FGF9 (Hsa)
- fgfr4 (fibroblast growth factor receptor 4): implicated via orthology, IEA based on FGFR4 (Hsa)
- frzb (frizzled related protein): marker via orthology, IEA based on FRZB (Hsa)
- fubp1 (far upstream element binding protein 1): marker via orthology, IEA based on FUBP1 (Hsa)
- gpx1a (glutathione peroxidase 1a): implicated via orthology, IEA based on GPX1 (Hsa)
- gpx1b (glutathione peroxidase 1b): implicated via orthology, IEA based on GPX1 (Hsa)
- idh1 (isocitrate dehydrogenase (NADP(+)) 1): marker via orthology, IEA based on IDH1 (Hsa)
- idh2 (isocitrate dehydrogenase (NADP(+)) 2): implicated via orthology, IEA based on IDH2 (Hsa) | marker via orthology, IEA based on IDH2 (Hsa)
- jmjd6 (jumonji domain containing 6, arginine demethylase and lysine hydroxylase): marker via orthology, IEA based on JMJD6 (Hsa)
- kmt2d (lysine methyltransferase 2D): implicated via orthology, IEA based on KMT2D (Hsa)
- lamc2 (laminin subunit gamma 2): marker via orthology, IEA based on LAMC2 (Hsa)
- mir9-3 (microRNA 9-3): implicated via orthology, IEA based on MIR9-3 (Hsa)
- pole (polymerase (DNA directed), epsilon): implicated via orthology, IEA based on POLE (Hsa)
- prex2 (phosphatidylinositol-3,4,5-trisphosphate-dependent Rac exchange factor 2): marker via orthology, IEA based on PREX2 (Hsa)
- ptch1 (patched 1): implicated via orthology, IEA based on PTCH1 (Hsa)
- ptger2a (prostaglandin E receptor 2a (subtype EP2)): marker via orthology, IEA based on PTGER2 (Hsa)
- ptger2b (prostaglandin E receptor 2b (subtype EP2)): marker via orthology, IEA based on PTGER2 (Hsa)
- ptk2aa (protein tyrosine kinase 2aa): marker via orthology, IEA based on PTK2 (Hsa)
- ptk2ab (protein tyrosine kinase 2ab): marker via orthology, IEA based on PTK2 (Hsa)
- ptpn13 (protein tyrosine phosphatase non-receptor type 13): marker via orthology, IEA based on PTPN13 (Hsa) | implicated via orthology, IEA based on PTPN13 (Hsa)
- ptprja (protein tyrosine phosphatase receptor type Ja): implicated via orthology, IEA based on PTPRJ (Hsa)
- ptprjb.1 (protein tyrosine phosphatase receptor type Jb, tandem duplicate 1): implicated via orthology, IEA based on PTPRJ (Hsa)
- ptprjb.2 (protein tyrosine phosphatase receptor type Jb, tandem duplicate 2): implicated via orthology, IEA based on PTPRJ (Hsa)
- rad52 (RAD52 homolog, DNA repair protein): implicated via orthology, IEA based on RAD52 (Hsa)
- sftpba (surfactant protein Ba): implicated via orthology, IEA based on SFTPB (Hsa)
- sftpbb (surfactant protein Bb): implicated via orthology, IEA based on SFTPB (Hsa)
- slc7a5 (solute carrier family 7 member 5): implicated via orthology, IEA based on SLC7A5 (Hsa)
- src (SRC proto-oncogene, non-receptor tyrosine kinase): marker via orthology, IEA based on SRC (Hsa)
- srsf1a (serine and arginine rich splicing factor 1a): marker via orthology, IEA based on SRSF1 (Hsa)
- srsf1b (serine and arginine rich splicing factor 1b): marker via orthology, IEA based on SRSF1 (Hsa)
- srsf2a (serine and arginine rich splicing factor 2a): marker via orthology, IEA based on SRSF2 (Hsa)
- srsf2b (serine and arginine rich splicing factor 2b): marker via orthology, IEA based on SRSF2 (Hsa)
- sult1st4 (sulfotransferase family 1, cytosolic sulfotransferase 4): implicated via orthology, IEA based on SULT1A1 (Hsa)
- tert (telomerase reverse transcriptase): implicated via orthology, IEA based on TERT (Hsa)
- tp73 (tumor protein p73): implicated via orthology, IEA based on TP73 (Hsa)
- xpc (xeroderma pigmentosum, complementation group C): implicated via orthology, IEA based on XPC (Hsa)

Identifier: DOID:3907
Synonyms: epidermoid carcinoma of lung; epidermoid cell carcinoma of the lung; LUSC; SCC - Squamous cell carcinoma of lung; Squamous cell carcinoma of lung; squamous cell carcinoma of the lung
Parent terms: is a squamous cell carcinoma; is a lung non-small cell carcinoma
